BCL11A (BCL11 transcription factor A)
Homo sapiens, ChEA3 tissue library, lung

Content: genes co-expressed with the factor in samples of this tissue

Co-expressed genes (300):
PAK5, CARMIL1, PPM1L, ZIC1, UBE3D, CRIPT, ETV6, AC074141.3, PNCK, AFF2, GRHL1, C2orf68, IBA57, ARK2C, PRLR, FAM117B, TDRD5, FOXP2, ADAMTS18, GAN, ZNF414, PCBD2, EHF, DSP, CFAP251,
DLX6, CNGB1, CTD-2062F14.2, RP5-928E24.4, RPS2P45, SACK1B, SLITRK2, ASGR1, STAR, TMEM41A, ZNF492, ICA1, LMOD2, AC004019.10, PDK1, GDF7, RP1-296G17.3, TBC1D7, DCAKD, MOBP, RND2, FAM110D, ALG14, CRB1, SKIDA1,
PPIAL4G, RP11-638L3.4, RP11-350E12.5, MAS1, CDKL1, RBBP8P1, CD180, STRN3, IFNL3P1, PTPRZ1, VTCN1, ELAPOR1, OR7E148P, DSC2, SOX10, BASP1P1, SYT12, AICDA, GJB6, FOXI2, ZNF285, OR8B5P, LGI1, SAMD12, GAD2,
GSTO2, BROX, TCEANC, GARNL3, HS3ST3B1, OXGR1, PLEKHG4B, ATP8A2, SCLY, CHRM3, OTX1, RP11-329N22.2, MDGA2, CICP27, NOVA1, ANKRD34A, ZNG1E, BCL10, KLF15, ROPN1, SYCP3, GABRR1, CELF5, RP11-276H19.4, SPTSSB,
KB-1980E6.2, RIPPLY3, TMEM33, SOX4, EPHB3, SDK2, AFMID, TMPRSS11B, PCYT1B, AP3B2, PRR27, TBR1, PROSER3, GPLD1, FDCSP, RPLP0P2, CRX, OR7E156P, CALML5, STK31, RP11-628J14.1, AC092638.2, KRTAP21-1, CILK1, ERLIN2,
KRT33A, HOXC12, VANGL2, UCN3, CSPG5, FOLH1, CLDN10, TAF11, TSHZ2, ELF5, TRMT9B, AC083899.1, PPP1R1B, CLPSL1, LYPD4, PRELID3BP4, AC002429.5, NPY1R, USP27X, RHD, ZNF688, ARHGEF9, MEIOC, PLAG1, ARID2,
IL17RD, TTYH1, SLC15A1, ST8SIA2, ZNF66, GDF5-AS1, NTNG2, PLEKHA5, FUT2, SALL4, GLP1R, MEIG1, RP11-722G7.1, CREB3L4, WNT2B, FOXB1, FMO6P, PAIP2B, ADCYAP1R1, ZNF483, TFAP2C, GABRA1, TMSB15A, SIX3, NUDT19,
ADI1, SFI1, ZIC4, POM121L9P, SLC25A48, TRDN, PXYLP1, NT5DC3, KRTAP4-16, KCNC4, SUCLG2P4, ZPLD1, NPFFR1, AC008686.1, MSX1, PTH2R, ROPN1B, FANCD2, RP11-252A24.2, GRIA4, PSMG4, ADPRHL1, CD24, SLC4A1, RP11-159K7.1,
PSD4, CEP43, PHACTR3, PERP, C1orf174, SPMIP5, ERBB3, POU4F2, LCOR, USP6NL, ABC7-42418200C9.1, AMER3, NUDT3, CORIN, FBXO48, AQP5, DSTNP1, TUBGCP4, FOXC1, GBP6, ZNF385D, RYR1, ANKRD20A9P, CERS3, DTNB,
BNIP3P33, SLC2A11, MYH7B, RP11-333E13.4, YAF2, AC026271.5, C6orf141, MRPL42, MAFA, ZG16B, CHRD, ZNF284, XPNPEP3, USF3, ADAMTS20, RBMY2FP, RP1-152L7.5, RASA4B, FAM76A, ZNF320, MIR9-1HG, CCNC, ZNF969P, AIG1, CECR2,
MMS22L, DPF1, NDRG2, CNTNAP2, EXOSC6, RNF150, FAM3D, KCNN4, CMYA5, SLC14A1, APLF, ABCA13, TGM6, HOXC11, CTC-479C5.12, FAR2P1, TCEANC2, AC004386.4, SACK1C, SPDEF, USE1, CCNDBP1, SLC16A10, PKP1, ADRB1,
GPR83, JAKMIP2, MBTD1, RSRC1, EMX2, ALG13, AC096664.1, ZNF286B, CRISPLD1, RD3, GMDS, MEIOSIN, DNAJB5P1, DCUN1D1, CKMT1B, SPATA31D1, ZNF107, SACK1F, SH2D7, THAP12P6, PADI2, RP4-791K14.2, SCRG1, FAM181B, SOX2
